Organism: Mus musculus
Source: DIANA-TarBase v9

Targets supported by HITS-CLIP (1):
- Ddx3y (DEAD box helicase 3, Y-linked)

microRNA: mmu-miR-6414
